GO term: AMPA glutamate receptor clustering
Species: Mus musculus
Database: Gene Ontology annotations
Description: The glutamate receptor clustering process in which alpha-amino-3-hydroxy-5-methyl-4-isoxazole propionate (AMPA) receptors are localized to distinct domains in the cell membrane.
Identifier: GO:0097113
Synonyms: alpha-amino-3-hydroxy-5-methyl-4-isoxazole propionate selective glutamate receptor clustering; AMPA receptor clustering
Parent terms: is a glutamate receptor clustering; part of postsynaptic membrane organization
Aspect: biological process
Evidence codes: IBA biological aspect of ancestor; IDA direct assay; IMP mutant phenotype; ISO sequence orthology; ISS sequence or structural similarity

Genes annotated directly (8):
- Gria2 (glutamate receptor, ionotropic, AMPA2 (alpha 2)): involved in, ISO
- Chrdl1 (chordin-like 1): involved in, IMP PMID:30344043
- Apoe (apolipoprotein E): acts upstream of or within positive effect, ISO
- Nlgn1 (neuroligin 1): involved in, IDA PMID:12796785; IMP PMID:21940442; ISO
- Shank3 (SH3 and multiple ankyrin repeat domains 3): involved in, IMP PMID:21558424; IMP PMID:21795692
- Lrrtm4 (leucine rich repeat transmembrane neuronal 4): acts upstream of or within, IMP (occurs in hippocampal granule cell; occurs in dentate gyrus) PMID:23911104
- Dlg4 (discs large MAGUK scaffold protein 4): involved in, ISS; IBA; ISO
- Pick1 (protein interacting with C kinase 1): involved in, ISO
